GO0030659 cytoplasmic vesicle membrane
Rattus norvegicus, miEAA, miRWalk GO mature

microRNAs (3):
rno-miR-133a-3p rno-let-7d-5p rno-miR-133b-3p
